Long transient receptor potential channel 7 (TRPM7)
Therapeutic Target Database, literature-reported target

Gene: TRPM7
Synonyms: Transient receptor potential cation channel subfamily M member 7; LTrpC-7; LTRPC7; Channel-kinase 1; CHAK1
Class: Transient receptor potential catioin channel
EC number: EC 2.7.11.1
Function: Essential ion channel and serine/threonine-protein kinase. Divalent cation channel permeable to calcium and magnesium. Has a central role in magnesium ion homeostasis and in the regulation of anoxic neuronal cell death. Involved in TNF-induced necroptosis downstream of MLKL by mediating calcium influx. The kinase activity is essential for the channel function. May be involved in a fundamental process that adjusts plasma membrane divalent cation fluxes according to the metabolic state of the cell. Phosphorylates annexin A1 (ANXA1).

Drugs by highest clinical status
Investigative: waixenicin A (blocker (channel blocker)); carvacrol (blocker (channel blocker)); PIP2 (activator); 2-APB (activator)
